cranial nerve disease
Drosophila melanogaster, Alliance of Genome Resources disease annotations

A neuropathy that is located in one of the twelve cranial nerves.

Identifier: DOID:5656
Synonyms: cranial nerve diseases; cranial nerve disorder; cranial nerve disorders; Cranial Neuropathies; Cranial Neuropathy; disorder of cranial nerve
Parent terms: is a neuropathy
Child terms with annotated genes: Vagus nerve disease (2); vestibulocochlear nerve disease (16); ocular motility disease (57); facial nerve disease (13); optic nerve disease (146); glossopharyngeal nerve disease (27); olfactory nerve disease (1); trigeminal nerve disease (4); Cranial Nerve Neoplasms (2)
Evidence codes: IEA electronic annotation

Associated genes (1):
- dpp (decapentaplegic): marker via orthology, IEA based on Bmp4 (Rno)

Further genes annotated to more specific terms (236):
Acer Afg3l2 AIF Ance Ance-2 Ance-3 Ance-4 Ance-5 Ant2 Atf-2 Atg6 babo beg betaTub56D betaTub60D betaTub85D betaTub97EF bib btl Bx42 cac CASK Cat CatB Cdep
Cdk2 Cdk5 Cdk5alpha Cep290 CG12069 CG13001 CG13392 CG13601 CG15818 CG15923 CG16935 CG17221 CG17883 CG2246 CG30491 CG30495 CG32590 CG3328 CG34132 CG3842 CG41099 CG42302 CG43366 CG43998 CG43999
CG45105 CG6867 CG7560 CG7768 CG8204 CG8916 ChT Cht10 Cht11 Cht2 Cht4 Cht5 Cht7 Cht8 Cht9 Cisd2 ck CkIIbeta cocoon Coq4 Ctl1 CtsB Cyp1 Cyp303a1 Dad
dare Dna2 dnk Drip Drp1 Dscam1 Dscam2 Dscam3 Dscam4 Eaat1 Eglp1 Eglp2 Eglp3 Eglp4 elm esn Fdx1 fra fw Gdap1 GstT1 GstT2 GstT3 GstT4 Hasp
HGTX Hsp60A Hsp60B Hsp60C Hsp60D htl Idgf1 Idgf2 Idgf3 Idgf4 Idgf5 Idgf6 IFT54 IKKepsilon InR Irk3 Jheh1 Jheh2 Jheh3 Jra key Klc Klp31E lab lectin-22C
lic lsn LysRS mAcon1 mAcon2 Mad maf-S Med Mer MetRS-m mfas Mhc mt:ATPase6 mt:ND1 mt:ND2 mt:ND3 mt:ND4 mt:ND4L mt:ND5 mt:ND6 mtDNA-helicase MTPAP mtSSB mys nau
ND-13B nej Nep1 Nep2 Nep4 Nep7 Nepl13 Nepl14 Nepl17 Nepl18 Nf1 Nhe3 Nos Octbeta2R Octbeta3R Ogg1 Opa1 Oseg6 p53 PHDP phtm Pi3K92E Piezo Pka-C1 Pka-C2
PolG1 PolG2 Prps Pvf1 Pvr Pzl Rab18 Rab3-GAP Rab3GAP1 Rdh1 Ret rho-7 Rho1 RhoGAP5A rnh1 RnrL RnrS robo1 robo2 robo3 RpL24 RyR salm salr SdhA
SdhAL Sec31 sesB sima slp1 Smox Snr1 Sod1 Sod2 Sod3 sona Spn85F ss stl svp Syb tau Tbce TBPH Tehao TFAM Tim13 Tim8 tj Tl
Toll-9 Top3alpha toy Trxr1 Trxr2 tsr unc-104 wfs1 Xpd YME1L yps
